GO term: beta-lactamase activity
Species: Macaca mulatta
Database: Gene Ontology annotations
Description: Catalysis of the reaction: a beta-lactam + H2O = a substituted beta-amino acid.
Identifier: GO:0008800
Parent terms: is a hydrolase activity, acting on carbon-nitrogen (but not peptide) bonds, in cyclic amides
Aspect: molecular function
Evidence codes: IEA electronic annotation

Genes annotated directly: enables, IEA (4):
DPEP1, DCLRE1A, DCLRE1B, MBLAC2
